Organism: Homo sapiens
Source: Harmonizome dataset GeneSigDB Published Gene Signatures
Set type: PubMedID
Association: gene-PubMedID associations by PubMedID of publication reporting gene signature
Measurement: association by data aggregation

Genes (23):
ADAM19 ANKRD22 ATXN7 BDH2 CALB2 COL12A1 COL13A1 EPN3 F3 GASK1B INSIG1 ITGB8 MAN1A1 MAP2 MNS1 PXDN RNF43 S100A14 S100A4 SLC38A1 SOX4 TNIK ZBTB18

Gene list: 16510598-Table2
Study: PMID:16510598
Link: http://genesigdb.org/genesigdb/signaturedetail.jsp?signatureId=16510598-Table2
